Organism: Homo sapiens
Source: Harmonizome dataset GO Biological Process Annotations 2025
Set type: biological process
Association: gene-biological process associations from curated gene annotations
Measurement: association by literature curation

Genes (1):
TFAP2A

Gene list: oculomotor nerve formation
The process that gives rise to the oculomotor nerve. This process pertains to the initial formation of a structure from unspecified parts. This motor nerve innervates all extraocular muscles except the superior oblique and the lateral rectus muscles. The superior division supplies the levator palpebrae superioris and superior rectus muscles. The inferior division supplies the medial rectus, inferior rectus and inferior oblique muscles. This nerve also innervates the striated muscles of the eyelid. Pupillary constriction and lens movement are mediated by this nerve for near vision. In the orbit the inferior division sends branches that enter the ciliary ganglion where they form functional contacts (synapses) with the ganglion cells. The ganglion cells send nerve fibers into the back of the eye where they travel to ultimately innervate the ciliary muscle and the constrictor pupillae muscle. (Gene Ontology, GO_0021623)
Link: http://amigo.geneontology.org/amigo/term/GO:0021623
